Organism: Homo sapiens
Source: GTRD 20.06
Method: at least one ChIP-seq meta-cluster of the factor in the promoter, -1000 to +100 bp from the transcription start site

Bound genes (343):
FNDC3B, ENPP7P8, HLA-DPB1, ABHD17C, GIHCG, ITGB7, MTSS1, C12orf42, LINC01426, ARF4, NASP, AC092747.1, EVI2A, AC090957.1, ENSG00000272146, MT-RNR2, LCDR, MYO3B, WDR54, KAT7, SQOR, AC022509.4, HLA-A, CTSS, PRDM1,
ENSG00000269181, DIXDC1, PPP2R5B, ACTR2, RABGAP1L-AS1, CLEC2D, ACTR6, RNU6-797P, NFAT5, CLIP1, LINC00293, TPP1, TARBP1, ENSG00000257489, ENSG00000266920, AC106745.1, IFNG-AS1, MIR4437, LINC01091, ENSG00000230438, ITPRID2, EYA3, EVI2B, ENSG00000278041, BSG,
TMBIM4, NFYC, AL355076.2, AC104461.1, ENSG00000156273, SYNPR, H2AC10P, POLR2E, DCTD, PEX10, EPDR1, ENSG00000225885, MT-TV, PCDH12, TNIK, BLVRA, SLC25A46, CSPP1, ENSG00000237298, GATM, APOBEC3B, LIMA1, CAMK2D, ASIC1, WEE1,
LINC00607, ZNF236, GAB1, BANK1, ZNF366, CEP128, GNG5, AC068196.1, LINC02945, RRAGC, IGLV7-46, H2BC10, SCYL2P1, AP002358.1, RSBN1, AC073046.1, ENSG00000255144, TACC1, TMCC1, PHLDB2, AP000786.1, TNRC6B, INPP1, SERPINA1, AL137856.1,
RNU6-1096P, KCTD21-AS1, TRIM34, TBL2, ABI1, STAT4-AS1, AL138831.2, MRTFA, AP000692.2, VMP1, ZNF785, ENSG00000259842, ENSG00000226942, YARS1, CHML, TNFSF10, CCAR1, ENSG00000259953, AP001496.1, GRIP2, MILR1, GJC1, SLC25A26, ENSG00000248693, BBX,
BMAL2, FOXP1, SLC25A29, LINC02404, Metazoa_SRP, MEF2C, KLHL2, CLUHP5, FHIT, WDR86-AS1, UST, NMT2, APOL6, JMJD1C, ERICH3, AC007881.2, CCL4, SEPTIN2, AC004053.1, GLULP1, AC025031.4, NEDD4L, SNRPD1, ALG8, ZNF541,
MIEF1, KDM2B, SORT1, NOTCH4, PRKACB, TM7SF3, PRLR, ZNF500, ENSG00000267022, CCDC198, DMAC2L, FAM117A, PPP2R5C, ELF1, GPR141, RHEB, ATXN7L3B, MIR3680-1, TRAJ35, ENSG00000236030, TMX3, SAMD14, ATG2A, AL138899.1, NEDD9,
HSD17B11, NSUN3, EPB41L1, TMEM117, PLCH2, GALK1, LINC02898, RN7SL346P, EFL1P2, ENSG00000272834, ENSG00000234282, LINC01892, REPS1, TMX4, Y_RNA, TXLNB, DUSP16, KIAA0319, TMTC3, LINC02684, NCKAP1L, GMFB, LINC02642, MOB1A, IGHV3-16,
DHTKD1, NKAP, LUC7L3, TASL, LOC124902827, RNU6-452P, ISG20, FMO4, BUB1, ENSG00000225642, MTHFD1L, SLC6A12, BCL9L, IFT46, EIF4G3, CDK14, SLC11A1, CFAP418, TRAJ30, AF127936.1, SCP2, CALCOCO2, IRF2BP2, KATNBL1, CD80,
LINC02090, TMEM244, CD74, COPS5, ST3GAL1, RASGRP3, MARF1, ENSG00000275406, PTK2B, FGF18, C1QTNF2, BTN2A2, ENSG00000261471, IDO2, FRRS1, TLK2, DCAF8, AC093010.2, ENSG00000159239, BUB1B, FOXN3, PIK3R1, ENSG00000183308, LINC01825, HROB,
CDC14A, RGS1, AP003472.2, RN7SKP9, ENSG00000278236, TRAK1, SYNJ1, PNPLA8, MIR5194, SLFN11, STAP1, UQCRB, TAT-AS1, TMCO4, LAX1, CDV3, ANP32B, ENSG00000225336, ENSG00000234663, IFNG, GORASP1, RGS3, SLC25A45, REV3L, DGUOK,
LOC283299, PPM1K, CASP8, ARL6IP5, RAB18, NPSR1-AS1, UMODL1, SYCP2, ENSG00000280326, ARHGAP21, ZNF484, KRI1, TANK, C1D, LINC00652, KPNA1, IGF1, SMG6, LNCATV, ZNF175, GMDS-DT, ZNF776, AC093249.2, IFNA2, DHFR2,
SNTB2, MTHFD2, ZNF222, AFG2B, METTL27, AOAH, NDRG2, PLEK, SEL1L2, NDE1, AL356130.1, ENSG00000182109, LINC01871, CYTIP, TSLIG3C, ENSG00000267144, SPG11, PPM1K-DT, CDK7, ENSG00000262352, EPRS1, BCDIN3D, CD69, TADA1, ZNF19,
HINT3, ARL14EP, COX7CP3, CCDC102B, RN7SKP123, TRIM22, RNU1-78P, ZNF211, RSPH14, C2CD2, CD22, ENSG00000251309, ADAM8, AC023302.1, CEP290, OTUD5, CD300LD, HLA-DRB1

Factor: TERF1 (telomeric repeat binding factor 1)
